Organism: Escherichia coli K-12
Source: Gene Ontology annotations
Aspect: molecular function
Evidence codes: IBA biological aspect of ancestor; IEA electronic annotation; IMP mutant phenotype

Genes annotated directly (1):
- ubiF: enables, IMP PMID:10802164; IEA; IBA

GO term: 3-demethoxyubiquinol 3-hydroxylase activity
Catalysis of the reaction: a 6-methoxy-3-methyl-2-all-trans-polyprenyl-1,4-benzoquinol + donor-H2 + O2 = acceptor + a 3-demethylubiquinol + H2O.
Identifier: GO:0008682
Parent terms: is a monooxygenase activity; is a oxidoreductase activity, acting on paired donors, with incorporation or reduction of molecular oxygen
